# MP_SKIN_FIBROSIS

Organism: Mus musculus
Source: MSigDB 2026.2.Mm, Mammalian Phenotype Ontology

invasion of fibrous connective tissue into the skin, often resulting from inflammation or injury

Members (13):
- Mpzl3 (myelin protein zero-like 3)
- Col3a1 (collagen, type III, alpha 1)
- Mmp14 (matrix metallopeptidase 14 (membrane-inserted))
- Aldh18a1 (aldehyde dehydrogenase 18 family, member A1)
- Irf2 (interferon regulatory factor 2)
- Cd19 (CD19 antigen)
- Pbk (PDZ binding kinase)
- Arpc1b (actin related protein 2/3 complex, subunit 1B)
- Lncpint (long non-protein coding RNA, Trp53 induced transcript)
- Ntmt1 (N-terminal Xaa-Pro-Lys N-methyltransferase 1)
- Syt7 (synaptotagmin VII)
- Rela (Rela proto-oncogene, NFKB subunit)
- Fbn1 (fibrillin 1)

Exact source: MP:0009932
